# Dental crowding

Organism: Homo sapiens
Source: Human Phenotype Ontology gene annotations

Changes in alignment of teeth in the dental arch

Genes with this phenotype in their diseases (156):
- ARL6: Bardet-Biedl syndrome 1 (OMIM:209900); Bardet-Biedl syndrome (ORPHA:110, frequent)
- IFT172: Bardet-Biedl syndrome (ORPHA:110, frequent)
- NKX6-2: spastic ataxia 8, autosomal recessive, with hypomyelinating leukodystrophy (OMIM:617560, 2/7)
- ARID2: Coffin-Siris syndrome 6 (OMIM:617808, 1/1)
- ADAMTSL2: Dermatosparaxis Ehlers-Danlos syndrome (ORPHA:1901, occasional)
- KIDINS220: spastic paraplegia, intellectual disability, nystagmus, and obesity (OMIM:617296, 1/3)
- TECPR2: hereditary spastic paraplegia 49 (OMIM:615031, 5/5); Hereditary sensory and autonomic neuropathy due to TECPR2 mutation (ORPHA:320385, frequent)
- SET: intellectual developmental disorder, autosomal dominant 58 (OMIM:618106, 1/5)
- CEP290: Bardet-Biedl syndrome (ORPHA:110, frequent)
- IFT27: Bardet-Biedl syndrome (ORPHA:110, frequent)
- SDCCAG8: Bardet-Biedl syndrome (ORPHA:110, frequent)
- SCARF2: van den Ende-Gupta syndrome (OMIM:600920); Van den Ende-Gupta syndrome (ORPHA:2460, occasional)
- MASP1: 3MC syndrome 1 (OMIM:257920)
- COL1A2: Cardiac-valvular Ehlers-Danlos syndrome (ORPHA:230851, frequent)
- EFEMP1 (EGF-like fibulin extracellular matrix protein 1): cutis laxa, autosomal recessive, type 1d (OMIM:620780, 3/4)
- IGF2: Silver-Russell syndrome due to an imprinting defect of 11p15 (ORPHA:231140, frequent)
- PLCB4 (phospholipase C beta 4): auriculocondylar syndrome 2 (OMIM:614669); Auriculocondylar syndrome (ORPHA:137888, frequent)
- SCUBE3: short stature, facial dysmorphism, and skeletal anomalies with or without cardiac anomalies 2 (OMIM:619184, 12/15)
- SMS (spermine synthase): X-linked intellectual disability, Snyder type (ORPHA:3063, occasional); intellectual developmental disorder, X-linked, syndromic, Snyder-Robinson type (OMIM:309583, 2/2)
- ROR2: autosomal recessive Robinow syndrome (OMIM:268310)
- TAF6: Alazami-Yuan syndrome (OMIM:617126)
- MED12: Lujan-Fryns syndrome (ORPHA:776, occasional); FG syndrome type 1 (ORPHA:93932, frequent); intellectual developmental disorder, X-linked, syndromic, Lujan-Fryns type (OMIM:309520, 5/6); 1 more
- ADAMTS2: Dermatosparaxis Ehlers-Danlos syndrome (ORPHA:1901, occasional)
- SCN4A: congenital myopathy 22A, classic (OMIM:620351, 1/5); congenital myopathy 22B (OMIM:620369, 1/10)
- MYH3: Freeman-Sheldon syndrome (OMIM:193700, 14/14)
- BANF1: Nestor-Guillermo progeria syndrome (OMIM:614008, 2/2)
- HACD1: Congenital fiber-type disproportion myopathy (ORPHA:2020, frequent)
- SELENON: Congenital fiber-type disproportion myopathy (ORPHA:2020, frequent)
- CCDC47: trichohepatoneurodevelopmental syndrome (OMIM:618268)
- PIGK: neurodevelopmental disorder with hypotonia and cerebellar atrophy, with or without seizures (OMIM:618879)
- DDR2: warburg-cinotti syndrome (OMIM:618175, 1/6)
- ZEB2: Mowat-Wilson syndrome due to a ZEB2 point mutation (ORPHA:261552, occasional); Mowat-Wilson syndrome due to monosomy 2q22 (ORPHA:261537, occasional)
- ANKH (ANKH inorganic pyrophosphate transport regulator): craniometaphyseal dysplasia, autosomal dominant (OMIM:123000, 2/3)
- NEDD4L: periventricular nodular heterotopia 7 (OMIM:617201, 1/7)
- DVL1: autosomal dominant Robinow syndrome 2 (OMIM:616331); autosomal dominant Robinow syndrome 1 (OMIM:180700)
- CBS (cystathionine beta-synthase): Homocystinuria due to cystathionine beta-synthase deficiency (ORPHA:394, very frequent); classic homocystinuria (OMIM:236200)
- PRMT7: short stature-brachydactyly-obesity-global developmental delay syndrome (OMIM:617157, 1/6)
- SETBP1 (SET binding protein 1): intellectual developmental disorder, autosomal dominant 29 (OMIM:616078, 1/6)
- TRIM32: Bardet-Biedl syndrome (ORPHA:110, frequent)
- WDPCP: Bardet-Biedl syndrome (ORPHA:110, frequent)
- KCNJ2: Andersen-Tawil syndrome (OMIM:170390, 2/2); Andersen-Tawil syndrome (ORPHA:37553, occasional)
- SPECC1L: Teebi hypertelorism syndrome 1 (OMIM:145420, 1/2)
- EMC10: neurodevelopmental disorder with dysmorphic facies and variable seizures (OMIM:619264, 2/2)
- PCGF2: turnpenny-fry syndrome (OMIM:618371)
- SATB2: SATB2-associated syndrome due to a chromosomal rearrangement (ORPHA:251028, occasional); 2q32q33 deletion syndrome (ORPHA:251019, frequent); chromosome 2q32-q33 deletion syndrome (OMIM:612313, 1/1)
- FGFR2: Crouzon syndrome (OMIM:123500, 7/8); Apert syndrome (ORPHA:87, frequent); Pfeiffer syndrome (OMIM:101600)
- RAI1: Potocki-Lupski syndrome (OMIM:610883)
- PSMD12: Stankiewicz-Isidor syndrome (OMIM:617516, 1/6)
- BBS5: Bardet-Biedl syndrome (ORPHA:110, frequent)
- IL11RA: craniosynostosis and dental anomalies (OMIM:614188, 1/2)
- FREM2: Fraser syndrome (ORPHA:2052, frequent)
- SMC1A: developmental and epileptic encephalopathy, 85, with or without midline brain defects (OMIM:301044, 1/1)
- BBS1 (Bardet-Biedl syndrome 1): Bardet-Biedl syndrome 1 (OMIM:209900); Bardet-Biedl syndrome (ORPHA:110, frequent)
- HNRNPH1: neurodevelopmental disorder with craniofacial dysmorphism and skeletal defects (OMIM:620083, 1/1)
- AMMECR1: midface hypoplasia, hearing impairment, elliptocytosis, and nephrocalcinosis (OMIM:300990)
- FGFR1: Pfeiffer syndrome (OMIM:101600)
- MKKS: Bardet-Biedl syndrome (ORPHA:110, frequent)
- KCNJ5: Andersen-Tawil syndrome (ORPHA:37553, occasional)
- SETD5: intellectual disability-facial dysmorphism syndrome due to SETD5 haploinsufficiency (OMIM:615761, 3/7)
- CFAP418: Bardet-Biedl syndrome (ORPHA:110, frequent)
- POLD1: mandibular hypoplasia-deafness-progeroid syndrome (OMIM:615381, 4/4)
- IL1RAPL1: intellectual developmental disorder, X-linked 21 (OMIM:300143)
- CAMK2B: intellectual developmental disorder, autosomal dominant 54 (OMIM:617799, 1/10)
- NSD1: Sotos syndrome (OMIM:117550, 8/8)
- SCAPER: Bardet-Biedl syndrome (ORPHA:110, frequent)
- PTBP1: STAD syndrome (OMIM:621495, 4/4)
- GNB2: neurodevelopmental disorder with hypotonia and dysmorphic facies (OMIM:619503, 1/1)
- MYL2: Congenital fiber-type disproportion myopathy (ORPHA:2020, frequent)
- IL6ST: hyper-IgE recurrent infection syndrome 4, autosomal recessive (OMIM:618523, 1/1)
- LMNA: mandibuloacral dysplasia with type A lipodystrophy (OMIM:248370, 10/10); Hutchinson-Gilford progeria syndrome (ORPHA:740, occasional)
- ZFX: intellectual developmental disorder, X-linked, syndromic 37 (OMIM:301118, 1/18)
- OCRL: Oculocerebrorenal syndrome of Lowe (ORPHA:534, occasional)
- TPM3: Congenital fiber-type disproportion myopathy (ORPHA:2020, frequent)
- BMP2: short stature, facial dysmorphism, and skeletal anomalies with or without cardiac anomalies 1 (OMIM:617877, 6/10)
- COL5A1: Multifocal Fibromuscular Dysplasia (OMIM:619329, 1/6)
- MGAT2: MGAT2-CDG (ORPHA:79329, occasional)
- RPL10 (ribosomal protein L10): intellectual developmental disorder, X-linked, syndromic 35 (OMIM:300998, 1/3); X-linked microcephaly-growth retardation-prognathism-cryptorchidism syndrome (ORPHA:435938, frequent)
- RECQL: RECON progeroid syndrome (OMIM:620370, 1/3)
- DHCR7: Smith-Lemli-Opitz syndrome (OMIM:270400)
- UPF3B: Lujan-Fryns syndrome (ORPHA:776, occasional)
- DSE: Ehlers-Danlos syndrome, musculocontractural type 2 (OMIM:615539, 1/1)
- NPHP1: Bardet-Biedl syndrome (ORPHA:110, frequent)
- FLCN: Potocki-Lupski syndrome (OMIM:610883)
- BBS7: Bardet-Biedl syndrome (ORPHA:110, frequent)
- FBN1: Marfan syndrome (OMIM:154700, 8/53)
- CREBBP: Rubinstein-Taybi syndrome due to 16p13.3 microdeletion (ORPHA:353281, occasional); Rubinstein-Taybi syndrome due to CREBBP mutations (OMIM:180849, 1/1); Rubinstein-Taybi syndrome due to CREBBP mutations (ORPHA:353277, occasional)
- ZMPSTE24: mandibuloacral dysplasia with type B lipodystrophy (OMIM:608612); Hutchinson-Gilford progeria syndrome (ORPHA:740, occasional)
- ASXL3: Bainbridge-Ropers syndrome (OMIM:615485, 2/12); Bainbridge-Ropers syndrome (ORPHA:352577, occasional)
- ATR: Seckel syndrome 1 (OMIM:210600)
- TRIO: intellectual developmental disorder, autosomal dominant 63, with macrocephaly (OMIM:618825, 1/8); intellectual developmental disorder, autosomal dominant 44, with microcephaly (OMIM:617061, 3/4); Micrognathia-recurrent infections-behavioral abnormalities-mild intellectual disability syndrome (ORPHA:476126, frequent)
- KIF15: 21q22.11q22.12 microdeletion syndrome (ORPHA:261323, occasional)
- NONO: intellectual developmental disorder, X-linked, syndromic 34 (OMIM:300967, 3/3); Macrocephaly-intellectual disability-left ventricular non compaction syndrome (ORPHA:466791, frequent)
- TOMM7: Garg-Mishra progeroid syndrome (OMIM:620601, 1/1)
- ZDHHC9: Lujan-Fryns syndrome (ORPHA:776, occasional)
- PUS7: intellectual developmental disorder with abnormal behavior, microcephaly, and short stature (OMIM:618342, 1/3)
- RPS6KA3: intellectual developmental disorder, X-linked 19 (OMIM:300844, 1/6)
- SMAD2: congenital heart defects, multiple types, 8, with or without heterotaxy (OMIM:619657, 1/2)
- PEX6: Heimler syndrome 2 (OMIM:616617)
- XYLT1: Desbuquois dysplasia 2 (OMIM:615777)
- ACTA1: Congenital fiber-type disproportion myopathy (ORPHA:2020, frequent)
- FRAS1: Fraser syndrome (ORPHA:2052, frequent); Fraser syndrome 1 (OMIM:219000)
- MKS1: Bardet-Biedl syndrome (ORPHA:110, frequent)
- ITGA7: Congenital fiber-type disproportion myopathy (ORPHA:2020, frequent)
- TRIM37: mulibrey nanism (OMIM:253250)
- CEP295: Seckel syndrome 11 (OMIM:620767, 1/4)
- MAP3K20: Congenital fiber-type disproportion myopathy (ORPHA:2020, frequent)
- NAA10: microphthalmia, syndromic 1 (OMIM:309800)
- EP300: Rubinstein-Taybi syndrome due to EP300 haploinsufficiency (ORPHA:353284, occasional); Rubinstein-Taybi syndrome due to CREBBP mutations (OMIM:180849, 1/1); Rubinstein-Taybi syndrome due to EP300 haploinsufficiency (OMIM:613684, 4/7)
- NSDHL: CK syndrome (ORPHA:251383, very frequent); CK syndrome (OMIM:300831)
- ADAMTS15: arthrogryposis, distal, type 12 (OMIM:620545, 3/5)
- LGI4: arthrogryposis multiplex congenita 1, neurogenic, with myelin defect (OMIM:617468, 1/1)
- ATXN7L3: Harel-Tora neurodevelopmental syndrome (OMIM:621377, 1/9)
- BBS9: Bardet-Biedl syndrome (ORPHA:110, frequent)
- HIVEP2: intellectual developmental disorder, autosomal dominant 43 (OMIM:616977, 1/6)
- BBS4: Bardet-Biedl syndrome (ORPHA:110, frequent)
- SOBP (sine oculis binding protein homolog): impaired intellectual development, anterior maxillary protrusion, and strabismus (OMIM:613671, 6/7)
- SPEN: Radio-Tartaglia syndrome (OMIM:619312, 2/32)
- ZBTB7A: macrocephaly, neurodevelopmental delay, lymphoid hyperplasia, and persistent fetal hemoglobin (OMIM:619769, 5/12)
- AMER1: osteopathia striata with cranial sclerosis (OMIM:300373)
- ATP6V1E1 (ATPase H+ transporting V1 subunit E1): autosomal recessive cutis laxa type 2C (OMIM:617402, 2/2)
- CCDC28B: Bardet-Biedl syndrome 1 (OMIM:209900)
- INSR (insulin receptor): Rabson-Mendenhall syndrome (ORPHA:769, frequent)
- NOTCH3: lateral meningocele syndrome (OMIM:130720); Lateral meningocele syndrome (ORPHA:2789, frequent)
- TRPS1: trichorhinophalangeal syndrome, type III (OMIM:190351)
- BBIP1: Bardet-Biedl syndrome (ORPHA:110, frequent)
- BBS2: Bardet-Biedl syndrome (ORPHA:110, frequent); Bardet-Biedl syndrome 2 (OMIM:615981, 1/1)
- PLOD1: Ehlers-Danlos syndrome, kyphoscoliotic type 1 (OMIM:225400)
- WNT5A: autosomal dominant Robinow syndrome 1 (OMIM:180700)
- MYMX: Carey-Fineman-Ziter syndrome 2 (OMIM:619941, 2/2)
- EDN1: Auriculocondylar syndrome (ORPHA:137888, frequent)
- MADD: neurodevelopmental disorder with dysmorphic facies, impaired speech, and hypotonia (OMIM:619005, 2/9)
- BBS12: Bardet-Biedl syndrome (ORPHA:110, frequent)
- GRB10: Silver-Russell syndrome due to maternal uniparental disomy of chromosome 7 (ORPHA:96182, occasional)
- GJA1: oculodentodigital dysplasia, autosomal recessive (OMIM:257850)
- ABL1: congenital heart defects and skeletal malformations syndrome (OMIM:617602, 2/6)
- TPM2: Congenital fiber-type disproportion myopathy (ORPHA:2020, frequent)
- BBS10: Bardet-Biedl syndrome (ORPHA:110, frequent)
- COL3A1: polymicrogyria with or without vascular-type Ehlers-Danlos syndrome (OMIM:618343)
- GRIP1: Fraser syndrome (ORPHA:2052, frequent)
- C12orf57: temtamy syndrome (OMIM:218340)
- H19 (H19 imprinted maternally expressed transcript): Silver-Russell syndrome due to an imprinting defect of 11p15 (ORPHA:231140, frequent)
- CEP19: Bardet-Biedl syndrome (ORPHA:110, frequent)
- LOX: aortic aneurysm, familial thoracic 10 (OMIM:617168, occasional)
- SOX5: Developmental and speech delay due to SOX5 deficiency (ORPHA:313892, frequent); Lamb-Shaffer syndrome (OMIM:616803)
- SCLT1: Bardet-Biedl syndrome (ORPHA:110, frequent)
- WBP4: NEURODEVELOPMENTAL DISORDER WITH HYPOTONIA, FEEDING DIFFICULTIES, FACIAL DYSMORPHISM, AND BRAIN ABNORMALITIES (OMIM:620852, 1/9)
- SNX14: Intellectual disability-coarse face-macrocephaly-cerebellar hypotrophy syndrome (ORPHA:397709, occasional); autosomal recessive spinocerebellar ataxia 20 (OMIM:616354)
- TTC8 (tetratricopeptide repeat domain 8): Bardet-Biedl syndrome (ORPHA:110, frequent)
- FBXO22: Tayoun-Maawali syndrome (OMIM:621184, 2/14)
- RAP1B: thrombocytopenia 11 with multiple congenital anomalies and dysmorphic facies (OMIM:620654, 1/5)
- IFT74: Bardet-Biedl syndrome (ORPHA:110, frequent)
- BCOR: microphthalmia, syndromic 1 (OMIM:309800)
- GNAI3: Auriculocondylar syndrome (ORPHA:137888, frequent); auriculocondylar syndrome 1 (OMIM:602483)
- LZTFL1: Bardet-Biedl syndrome (ORPHA:110, frequent)
- EDNRA: mandibulofacial dysostosis with alopecia (OMIM:616367, 1/4)
- TCP1: intellectual developmental disorder with polymicrogyria and seizures (OMIM:621021, 1/1)

Genes in whose patients this phenotype was looked for and not seen (1):
- NOTCH3 : autosomal recessive cerebral arteriopathy with subcortical infarcts and leukoencephalopathy 1 (OMIM:621295, 0/16)

Identifier: HP:0000678
Synonyms: Crowded teeth; Dental overcrowding; Overcrowding of teeth
Parent terms: is a Tooth malposition
